Organism: Caenorhabditis elegans
Source: Gene Ontology annotations
Aspect: biological process
Evidence codes: IDA direct assay

Genes annotated directly (1):
- nth-1 (Endonuclease III homolog): involved in, IDA PMID:19481506

GO term: depyrimidination
The disruption of the bond between the sugar in the backbone and the C or T base, causing the base to be removed and leaving a depyrimidinated sugar.
Identifier: GO:0045008
Parent terms: is a base-excision repair, AP site formation; is a DNA modification; is a pyrimidine deoxyribonucleotide catabolic process
